Phenotype: decreased frequency of paradoxical sleep
Species: Mus musculus
Database: Mouse Genome Informatics, Mammalian Phenotype annotations of single-gene genotypes
Description: decreased incidence or duration of the sleep stage in which dreams occur and the body undergoes marked changes including rapid eye movement, loss of reflexes, and increased pulse rate and brain activity
Identifier: MP:0012286
Synonyms: decreased frequency of rapid eye movement sleep; decreased frequency of REM sleep
Parent terms: is a abnormal frequency of paradoxical sleep

Genes whose perturbation gives this phenotype (3):
- Upf3b (UPF3 regulator of nonsense transcripts homolog B (yeast)): Upf3b<Gt(IST14619B5)Tigm>/Y PMID:28948974; Upf3b<Gt(IST14619B5)Tigm>/Upf3b<Gt(IST14619B5)Tigm> PMID:28948974
- Atp1a3 (ATPase, Na+/K+ transporting, alpha 3 polypeptide): Atp1a3<Myk>/Atp1a3<+> PMID:22025725
- St3gal4 (ST3 beta-galactoside alpha-2,3-sialyltransferase 4): St3gal4<tm1.1Bsi>/St3gal4<tm1.1Bsi> PMID:25066807
